Reticulon 4 receptor family (RTN4R)
Homo sapiens, HGNC gene groups

References: PMID:17189258, PMID:22406547.

Identifier: HGNC group 3636

Members (3):
- RTN4R (reticulon 4 receptor)
- RTN4RL1 (reticulon 4 receptor like 1)
- RTN4RL2 (reticulon 4 receptor like 2)
